# mmu-miR-3079-5p

Organism: Mus musculus
Source: Enrichr library TargetScan microRNA 2017
Set type: predicted targets of a microRNA
Resource: http://www.targetscan.org/

Genes (1337):
A1cf, Aak1, Aasdhppt, Abcb5, Abcc6, Abcd2, Abhd13, Abhd14b, Abi3bp, Acadm, Acap2, Acbd5, Acot11, Acsl3, Acss3, Actr2, Actr8, Acvr1c, Acvr2a, Adam12, Adamts17, Adamts2, Adarb2, Adcy1, Adcyap1,
Add3, Adgrf4, Adra2a, Aff1, Aff2, Aff3, Aff4, Ago1, Aif1l, Aipl1, Akap5, Akr1d1, Akt3, Alcam, Alg13, Alg9, Alox5ap, Amd1, Amer1, Amot, Angel2, Angptl3, Ank3, Ankle2, Ankrd12,
Ankrd23, Ankrd28, Ankrd33b, Ankrd50, Ap1b1, Ap1g1, Ap1s2, Ap1s3, Ap3m1, Ap3s2, Apln, Apool, Aprt, Aqp4, Aqp7, Arel1, Arhgap19, Arhgap20, Arhgap24, Arhgap25, Arhgap26, Arhgap28, Arhgap36, Arhgef37, Arhgef6,
Arih1, Arl13b, Arl2bp, Arl3, Arl5b, Arl8a, Armc7, Arnt, Arpc5, Asap1, Asb3, Asb9, Ascc3, Asph, Asxl1, Atad2b, Atf7, Atg5, Atg7, Atl1, Atp11a, Atp13a3, Atp2b3, Atp2b4, Atp6v0a4,
Atp6v0e2, Atp6v1a, Atp7a, Atpaf1, B3gnt2, B3gnt6, B4galt4, Bach1, Bach2, BAGE2, BAGE3, BAGE4, BAGE5, Baz2a, Bbs1, Bbx, Bcap29, Bcat1, Bcl11a, Bcl6b, Bclaf3, Bend2, Bend4, Bend7, Best3,
Bet1l, Bhlhe22, Bloc1s4, Bmf, Bmi1, Bmp3, Bmp8a, Bmpr1a, Bmpr1b, Bmpr2, Brinp2, Brip1, Brwd1, Brwd3, Bsn, Btbd1, Btbd9, Btla, C11ORF63, C11ORF87, C15ORF38-AP3S2, C15ORF41, C16ORF52, C17ORF58, C18ORF54,
C1ORF115, C1ORF116, C1ORF141, C1ql3, C1ql4, C1qtnf7, C21ORF91, C2cd2l, C2ORF16, C2ORF69, C2ORF72, C3ORF33, C7, C8ORF59, C8ORF82, Cab39l, Cables1, Cacna1a, Cacna1c, Cacng1, Cacng8, Cald1, Calhm1, Caln1, Calu,
Camkk1, Carhsp1, Casp12, Casp8ap2, Cast, Cav3, Cbx5, Ccdc191, Ccdc32, Ccdc34, Ccdc62, Ccdc71l, Ccdc85c, Ccl22, Ccn4, Ccser1, Cd209b, Cd3g, Cd4, Cd84, Cdc40, Cdh22, Cdk19, Cdk6, Cdkl4,
Cdkn2b, Cdyl, Ceacam1, Cebpb, Cebpg, Celf4, Celsr3, Cenpf, Cep112, Cep41, Cep63, Cep85l, Cers1, Cers6, Cetn1, Cfl2, Chd6, Chd9, Chek1, Chm, Chmp1b, Chst3, Chst9, Chtf8, Cip2a,
Clcn4, Clcn5, Cldn10, Cldn2, Clec4e, Clmn, Clmp, Clptm1l, Clrn1, Clvs1, Clybl, Cmc4, Cmip, Cmpk2, Cmtm4, Cnksr2, Cnot2, Cntn2, Cntnap4, Coch, Cog3, Col3a1, Col5a2, Col5a3, Commd2,
COMMD3-BMI1, Copg2, Cops8, Coro1c, Coxfa4l2, Cpa6, Cpeb3, Cpn2, Creb5, Crebbp, Crebl2, Crebrf, Crebzf, Crem, Crk, Csf2rb, Csmd1, Csmd3, Csnk1g1, Cst9, Ctbs, Ctnna2, Cttnbp2nl, Cul3, Cxcl12,
Cyb561, Cyb5rl, Cybrd1, Cyfip2, Ahrr, Cyp20a1, Cyp26b1, Cyp39a1, Cyp7b1, Cys1, Cytip, Cyyr1, Dapp1, Dars2, Dazap2, Dcaf1, Dcaf10, Dcaf12l1, Dclk1, Dclre1b, Dctn4, Dcun1d1, Ddc, Ddx3x, Ddx6,
Dele1, Dennd5b, Desi1, Dgkb, Dgkg, DHRS12, Dhrs4, DHRS4L1, DHRS4L2, Diaph2, Dio2, Dixdc1, Dlat, Dlc1, Dlg2, Dlgap2, Dlx4, Dmrtc1a, Dmrtc1b, Dnah5, Dnajb9, Dnajc30, Dock1, Dph6, Dsel,
Dsg3, Dtx1, Dus4l, Dusp14, Dyrk1a, Dzip1, Ebf1, Ece2, Eda2r, Eea1, Eef1e1, Eeig2, Efcc1, Efemp1, Efnb2, Efnb3, Efr3b, Egr3, Ehd4, Ehhadh, Eif2s1, Eif5a2, Elf4, Elf5, Eln,
Elovl2, Elovl6, Emcn, Emilin3, Enah, Enpp5, Entpd1, Entr1, Entrep2, Epb41l4b, Epha3, Epha5, Erbb4, Erbin, Erp29, Erp44, Esm1, Espnl, Etnppl, Etv1, Exo5, Exoc8, Exph5, Ext1, Extl1,
Eya4, F13a1, Faim2, Fam117b, Fam120c, Fam135a, Fam135b, Fam161b, Fam174b, Fam20a, Fam219b, Fam221b, Fam8a1, Fancf, Faxc, Fbln2, Fbln7, Fbxo21, Fbxo25, Fbxo33, Fbxo48, Fbxo5, Fcho2, Fcrl1, Fgd4,
Fgf5, Fibcd1, Fli1, Fmn1, Fmnl3, Fnbp1l, Fndc3b, Fndc9, Fnip1, Foxl1, Foxo3, Foxp1, Foxq1, Frem1, Frmd7, Fshb, Fstl4, Ftsj3, Fxr1, Fxyd3, Fyb1, Fyco1, Fzd3, G6pc2, Gab1,
Gabbr1, Gabra3, Gabra5, Gabrb2, Gad2, Gan, Gapt, Gapvd1, Garnl3, Gatad2b, Gbp2b, Gbp3, Gca, Gcc1, Gcsh, Gdap1, Gdap2, Gdi2, Gemin4, Gen1, Gfi1, Gfod2, Gfra1, Gigyf2, Gldn,
Glis3, Glra2, Gmnc, Gmpr2, Gnao1, Golph3l, Gorab, Got1, Gpd2, Gpm6a, Gpr158, Gpr171, Gpr173, GPR75-ASB3, Gramd1c, Gramd4, Grb10, Gria4, Grin2a, Grin3a, Grip1, Grk3, Grm5, Grm8, Gsg1l,
Gtf3c3, Gucy1a2, Gucy2c, Gulp1, Hacd2, Hapln1, Has3, Haus3, Haus5, Hdac9, Hdlbp, Hdx, Hectd2, Helz, Hgsnat, Hnf1a, Hnmt, Hnrnpa3, Hnrnpdl, Hnrnph3, Hnrnpll, Hoxb13, Hoxd1, Hp1bp3, Hpcal1,
Hs2st1, Hs3st5, Hs6st1, Hs6st2, Hs6st3, Hsd17b11, Hspa12a, Hspa13, Htr2a, Htr3a, Hypk, Iah1, Icam5, Ift88, Igf2bp3, Iglon5, Igsf3, Ikzf4, Il17ra, Il1a, Il33, Impg2, Inca1, Inka2, Ino80d,
Inpp4a, Insig2, Insr, Ints6l, Intu, Ipcef1, Ipmk, Ipo9, Iqsec2, Irag1, Irak3, Isy1, Itga1, Itpk1, Itpripl2, Jade1, Jag1, Jakmip2, Jakmip3, Jpt1, Kalrn, Kansl1l, Kbtbd12, Kbtbd8, Kcna1,
Kcna3, Kcna5, Kcna6, Kcne3, Elk1, Kcnip3, Kcnj8, Kcnk6, Kcnma1, Kcnn3, Kcnq3, Kcnq5, Kcns3, Kctd12, Kctd21, Kctd7, Kdm3a, Kdm4c, Kdsr, KIAA0754, KIAA1107, Kif1b, Kif2a, Kif3c, Kitl,
Klf1, Klf3, Klf6, Klf8, Klhl1, Klhl28, Klhl3, Klhl5, Klkb1, Kremen1, Krt1, Krtap2-4, Ktn1, Ky, Lacc1, Lamc3, Lamp2, Lamtor3, Lancl1, Larp1b, Lars2, Lcor, Ldhb, Lemd3, Lepr,
Lhx4, Lhx6, Lif, Lifr, Limch1, Limd1, Limk1, Lin28a, Lin28b, Lin9, Lmo3, Lmo7, Lpin3, Lpp, Lrat, Lrch2, Lrig2, Lrp4, Lrrc55, Lrrc7, Lrrc8a, Lrrtm3, Lsamp, Lsm12, Ltbp2, Luc7l3,
Luzp2, Ly75, Lypd6, Lysmd4, Lzts1, Mab21l3, Macc1, Macrod2, Mad2l1, Mafk, Magi3, Man1a, Manea, Mansc1, Map1lc3b, Map2, Map2k4, Map3k1, Map4, Map6, Map7, Map7d1, Mapkap1, Ebf3, Marchf1,
Marcks, Mark2, Mars2, Masp1, Mat2b, Matn2, Max, Mbd4, Mbd5, Mbnl3, Mcmbp, Mctp2, Mcts1, Mdfic, Mecom, Mecr, Med13l, Med14, Med21, Mef2c, Megf8, Megf9, Hgf, Metap2, Mgat4a,
Mgrn1, Mib1, Mitf, Mkln1, Mlec, Mllt10, Mmd2, Mmgt1, Mme, Mmp16, Mmut, Mn1, Moap1, Mob1a, Mob1b, Moxd1, Pfn2, Mpp7, Mr1, Mras, Mrpl3, Mrpl42, Mrps14, Mrtfb, Ms4a14,
Ms4a2, Msh5, Msrb2, Mstn, Mtdh, Mtmr4, Mtnr1b, Mtpn, Mtr, Mtus1, Mtus2, Mtx1, Mtx3, Muc15, Mycl, Myl1, Mylip, Myo18b, Myo1b, Myo3a, Myo5b, Myocd, N4bp2, Naaladl2, Nacc1,
Nadk2, Nap1l1, Napg, Nav3, Nbr1, Ncam1, Ncoa1, Negr1, Nell1, Nell2, Net1, Neto1, Neto2, Neurod1, Nexmif, Nf1, Nfat5, Nfatc1, Nfatc3, Nfia, Nfix, Ngfr, Nicn1, Nid1, Nin,
Nipal4, Nipsnap3a, Nkain2, Nkd1, Nkrf, Nlrp1a, Nme7, Nova1, Npas1, Nptx1, Npy2r, Tec, Nrk, Nsd2, Nsun2, Ntrk2, Nubp1, Nudt10, Nudt21, Nudt4, Nufip2, Nup210l, Nwd2, Nxf1, Nxph1,
Nxph3, Ocln, Ola1, Olfm4, Olfml2b, Onecut2, Opcml, Ophn1, Opn5, Oprd1, Oprk1, Or51e1, Orc4, Orc6, Osbp, Osbpl3, Osbpl6, Otud7b, Otx2, Oxsr1, Oxtr, P4htm, Pabir2, Pabir3, Pak5,
Pank1, Papolb, Pag1, Papss2, Paqr5, Parp16, Parva, Pax3, Pax5, Pax6, Pbld1, Pcdh20, Pcdh7, Pcgf3, Pclo, Pcyox1, Pde1b, Pde2a, Pde4dip, Pde6b, Pde7b, Pdgfd, Pdha1, Pdk4, Pdlim2,
Pdlim5, Pdp1, Pdp2, Pds5b, Pdss2, Pea15a, Peak1, Peds1, Pfdn4, Pgap1, Pgbd5, Pgr, Phactr4, Phf13, Phf14, Phf20l1, Phf21a, Phf24, Phf6, Phf8, Phip, Phkb, Phlda1, Phox2a, Phyh,
Pi4k2b, Picalm, Pigk, Pigv, Pik3ap1, Pik3c2g, Pitx3, Pja2, Pkn2, Pla2g6, Plag1, Plcb1, Plekhb2, Plk2, Plp1, Plpp5, Plpp6, Plrg1, Plscr4, Ccn3, Pnisr, Pnp, Pnpla7, Pnpla8, Poldip2,
Pole3, Ppara, Ppargc1b, Ppcs, Ppef1, Ppfibp1, Ppfibp2, Ppip5k1, Ppl, Ppm1a, Ppp1r12b, Ppp1r3a, Ppp1r3b, Ppp2ca, Ppp3ca, Ppp3r1, Ppp6r3, Ppt2, PQLC2L, Prdm1, Prdm16, Prkca, Prkn, Prlr, Prpf40a,
Prrc1, Prss35, Psapl1, Psmc3ip, Psme4, Ptbp3, Ptchd1, Ptchd4, Tep1, Ptger2, Pth2r, Pthlh, Ptp4a1, Ptp4a2, Ptpn12, Ptprb, Ptprf, Ptprt, Pum2, Pura, Purb, Qki, Qrsl1, Rab11fip4, Rab15,
Rab27a, Rab27b, Rab3b, Rac1, Rad18, Rap1gds1, Rap2b, Rasal2, Rasgef1a, Rassf5, Rassf8, Rbfox1, Rbl1, Rbm14, Rbm24, Rbm41, Rbms2, Rbmx2, Rcan2, Rdh16, Reep3, Reg4, Rell1, Relt, Reps2,
Rev3l, Rfx7, Rfx8, Rgsl1, Rhobtb1, Ric1, Rida, Rigi, Rimbp2, Rimkla, Rims3, Rims4, Rnaseh2b, Rnd3, Rnf103, Rnf122, Rnf180, Robo4, Ros1, Rph3a, Rpl23a, Rpp30, Rps6ka3, Rps6ka6, Rptn,
Rptor, Rpusd3, Rrm2b, Rsad2, Rspo1, Rtca, Rtkn2, Rtl8a, Rubcn, Runx1, Runx1t1, S100b, Samd12, Samd5, Samd8, Samsn1, Sbspon, Scd1, Scel, Scn3a, Sctr, Sdhaf3, Sdhc, Sec61a2, Sec62,
Secisbp2l, Sel1l, Sele, Sema4f, Sema4g, Sema5a, Septin6, Serac1, Serinc3, SERPINA1, Serpina5, Serpine1, Sertad2, Setd7, Sfmbt2, Sfxn1, Sfxn5, Sgf29, Sgpp1, Sgsm3, Sh2b3, Sh3bgrl, Sh3glb1, Sh3tc2, Shank2,
Shisa6, Shisa7, Shisa9, Shroom4, Sik1, Sipa1l1, Siral2, Sirpa, Six1, Skap2, Slamf8, Slc13a3, Slc16a6, Slc17a4, Slc22a3, Slc24a2, Slc25a16, Slc25a25, Slc25a36, Slc25a4, Slc25a53, Slc26a10, Slc28a3, Slc2a13, Slc30a6,
Slc34a2, Slc35a2, Slc35e1, Slc35e2, SLC35E2B, Slc36a2, Slc37a4, Slc38a9, Slc39a11, Slc46a1, Slc4a4, Slc4a7, Slc7a6, SLCO1B3, Slitrk4, Slk, Smap1, Smco3, Smim15, Smim19, SMIM21, Smndc1, Snap91, Sned1, SNHG28,
Sntb1, Sntb2, Socs2, Socs3, Socs4, Xdh, Sox11, Sox17, Sox3, Sox5, Sp1, Sp7, Spag6, Spata13, Spata18, Spdyaos, Spink8, Spock3, Spred2, Sptbn1, Sptlc2, Sqor, Srarp, Srek1, Srpk1,
Srsf1, Srsf10, Ss18l1, Ssh2, Sspn, Ssr1, Ssr3, St6galnac3, St8sia1, St8sia4, STAG3L4, Stam, Stard4, Stat3, Stau1, Stau2, Stc1, Stk32b, Stk39, Strbp, Stum, Stx12, Sub1, Sulf1, Sulf2,
Sult4a1, Syn2, Synj1, Synpo2, Sypl2, Sys1, Sytl4, Taf1d, Tafa2, Tanc1, Tango6, Taok1, Tbc1d21, Tbxas1, Tcerg1l, Tcf12, Tcf4, Tdrd6, Tenm4, Tet2, Tex2, Tfb2m, Tfcp2l1, Tfe3, Tgfbr1,
Tgfbr2, Themis2, Thrb, Thsd7a, Thumpd3, Tifa, Tigar, Timcc, Timm10b, Timm17a, Timm23, Timm8a1, Tirap, Tkfc, Tktl2, Tlcd4, Tlcd5, Tle4, Tll2, Tmbim6, Tmcc3, Tmco1, Tmed5, Tmed6, Tmem132c,
Tmem132e, TMEM133, Tmem135, TMEM155, Tmem156, Tmem161b, Tmem169, Tmem170b, Tmem215, Tmem218, Tmem255a, TMEM257, Tmem26, Tmem260, Tmem47, Tmem65, Tmem86a, Tmod1, Tmod2, Tmt1a, Tmtc1, Tmtc3, Tnfaip2, Tnfaip8, Tnfrsf19,
Tnfrsf8, Tnfrsf9, Tnfsf10, Tnfsf15, Tnip1, Tnk2, Tnpo1, Tnrc6a, Tns3, Tob2, Tom1l1, Tor1aip2, Tox, Tox3, Tpcn1, TPD52L3, Tpm3, Tpr, Traf6, Trak1, Tram2, Trdmt1, Trim2, Trim33, Triml2,
Trip13, Trp53inp2, Trpm3, Trpm7, Trps1, Tshz1, Tshz2, Tspan11, Tspan2, Tspan7, Tspyl4, Tstd2, Ttc39c, Ttll7, Ttpal, Ttr, Tulp4, Tusc3, Tut7, Twist1, Txnip, Tyw2, U2surp, Uap1, Ube2g1,
Ube2q2, Ubl4a, Ubqln4, Ubtf, Ubxn7, Unc13a, Unc45b, Unc5c, Unc5cl, Unc5d, Unc93a, Upb1, Upp2, Urb2, Ush2a, Usp25, Usp37, Usp47, Usp9x, Ust, Utrn, Uxs1, Vamp4, Vav3, Vcan,
Vdr, Vgll3, Vps13d, Vps26b, Vps36, Vps37a, Vsnl1, Vstm4, Vwa1, Wdfy1, Wdr26, Wdr35, Wnk3, Wnt16, Wwc2, Xbp1, Xkr6, Xpr1, Yaf2, Yes1, Ykt6, Ypel2, Yy2, Zbtb14, Zbtb4,
Zbtb41, Zbtb7c, Zc3h12c, Zc3h12d, Zc3h4, Zcchc12, Zdbf2, Zdhhc15, Zdhhc2, Zdhhc20, Zdhhc9, Zfp1, Zfp14, Zfp281, Zfp385c, Zfp518a, Zfp524, Zfp618, Zfp654, Zfp750, Zfp775, Zfp800, Zfpl1, Zhx3, Zic1,
Zik1, Zmiz1, ZNF438, ZNF597, ZNF606, ZNF630, ZNF831, Zranb2, Zscan26, Zxda, Zxdc
